Organism: Nakaseomyces glabratus CBS 138
Source: Gene Ontology annotations
Aspect: biological process
Evidence codes: IEA electronic annotation

Genes annotated directly (3):
- CAGL0F05269g: acts upstream of or within, IEA
- CAGL0M11968g: acts upstream of or within, IEA
- RHO1 (Rho family GTPase RHO1): acts upstream of or within, IEA

Further genes annotated to more specific terms (7):
CAGL0F06391g, CAGL0G03047g, CAGL0H07535g, CAGL0I09218g, CAGL0J11638g, CNA1, TEM1

GO term: regulation of division septum assembly
Any process that modulates the frequency, rate or extent of division septum formation. Division septum formation is the assembly and arrangement of a septum that spans the plasma membrane interface between progeny cells following cytokinesis.
Identifier: GO:0032955
Synonyms: regulation of division septum formation
Parent terms: is a regulation of cell septum assembly
Regulates: regulates division septum assembly
Child terms with annotated genes: positive regulation of division septum assembly (5); negative regulation of division septum assembly (2); regulation of mitotic division septum assembly (8)
